Astigmatism
Homo sapiens, Human Phenotype Ontology gene annotations

A type of refraction error associated with abnormal curvatures on the anterior and/or posterior surface of the cornea.

Identifier: HP:0000483
Synonyms: Abnormal curving of the cornea or lens of the eye
Parent terms: is a Abnormality of refraction; is a Abnormality of the curvature of the cornea
Child terms with annotated genes: Hyperopic astigmatism (7); Corneal astigmatism (2); Mixed astigmatism (1); Irregular astigmatism (2); Myopic astigmatism (7)

Genes with this phenotype in their diseases (221):
- AARS1: Trichothiodystrophy (ORPHA:33364, occasional)
- ADAMTS2: Dermatosparaxis Ehlers-Danlos syndrome (ORPHA:1901, frequent)
- ADAMTSL2: Dermatosparaxis Ehlers-Danlos syndrome (ORPHA:1901, frequent); Geleophysic dysplasia (ORPHA:2623, occasional)
- ADNP: Helsmoortel-Van der Aa syndrome (ORPHA:404448, occasional); ADNP-related multiple congenital anomalies - intellectual disability - autism spectrum disorder (OMIM:615873, 1/10)
- AEBP1: Classical-like Ehlers-Danlos syndrome type 2 (ORPHA:536532, occasional)
- AHDC1: AHDC1-related intellectual disability - obstructive sleep apnea - mild dysmorphism syndrome (OMIM:615829, 2/2)
- ALDH3A2: Sjogren-Larsson syndrome (OMIM:270200, 10/15)
- ANKRD11: 16q24.3 microdeletion syndrome (ORPHA:261250, occasional)
- AP3D1: X-linked recessive ocular albinism (ORPHA:54, very frequent)
- APC2: Sotos syndrome (ORPHA:821, frequent)
- ARCN1: short stature, rhizomelic, with microcephaly, micrognathia, and developmental delay (OMIM:617164, 1/4)
- ARHGEF2: neurodevelopmental disorder with midbrain and hindbrain malformations (OMIM:617523, 2/2)
- ARID1B: Coffin-Siris syndrome 1 (OMIM:135900)
- ARL6: Bardet-Biedl syndrome 1 (OMIM:209900, 3/3); Bardet-Biedl syndrome (ORPHA:110, occasional)
- ASH1L: intellectual developmental disorder, autosomal dominant 52 (OMIM:617796, 1/5)
- BAP1: Kury-Isidor syndrome (OMIM:619762, 2/11)
- BBIP1: Bardet-Biedl syndrome (ORPHA:110, occasional)
- BBS1: Bardet-Biedl syndrome 1 (OMIM:209900, 3/3); Bardet-Biedl syndrome (ORPHA:110, occasional)
- BBS10: Bardet-Biedl syndrome (ORPHA:110, occasional)
- BBS12 (Bardet-Biedl syndrome 12): Bardet-Biedl syndrome (ORPHA:110, occasional)
- BBS2: Bardet-Biedl syndrome (ORPHA:110, occasional)
- BBS4: Bardet-Biedl syndrome (ORPHA:110, occasional)
- BBS5: Bardet-Biedl syndrome (ORPHA:110, occasional)
- BBS7: Bardet-Biedl syndrome (ORPHA:110, occasional)
- BBS9 (Bardet-Biedl syndrome 9): Bardet-Biedl syndrome (ORPHA:110, occasional); Bardet-Biedl syndrome 9 (OMIM:615986, 1/2)
- BLOC1S3: Hermansky-Pudlak syndrome 8 (OMIM:614077, 2/6)
- BRCA1 (BRCA1 DNA repair associated): Fanconi anemia (ORPHA:84, occasional)
- BRCA2: Fanconi anemia (ORPHA:84, occasional)
- BRIP1: Fanconi anemia (ORPHA:84, occasional)
- C1QBP: combined oxidative phosphorylation deficiency 33 (OMIM:617713, 1/4)
- CACNA1F: X-linked cone-rod dystrophy 3 (OMIM:300476, occasional); Åland Islands eye disease (ORPHA:178333, very frequent); Aland island eye disease (OMIM:300600, 6/6)
- CAMK2B: intellectual developmental disorder, autosomal dominant 54 (OMIM:617799, 1/10)
- CAMSAP1: cortical dysplasia, complex, with other brain malformations 12 (OMIM:620316, 1/7)
- CAMTA1: cerebellar dysfunction with variable cognitive and behavioral abnormalities (OMIM:614756, 1/3)
- CAPRIN1: neurodevelopmental disorder with language impairment, autism, and attention deficit-hyperactivity disorder (OMIM:620782, 2/12)
- CARS1: Trichothiodystrophy (ORPHA:33364, occasional)
- CC2D2A: Joubert syndrome 9 (OMIM:612285)
- CCDC28B: Bardet-Biedl syndrome 1 (OMIM:209900, 3/3)
- CCDC47: trichohepatoneurodevelopmental syndrome (OMIM:618268, 1/3)
- CEP19: Bardet-Biedl syndrome (ORPHA:110, occasional)
- CEP290: Bardet-Biedl syndrome (ORPHA:110, occasional)
- CFAP418: Bardet-Biedl syndrome (ORPHA:110, occasional)
- CHD3: Snijders Blok-Campeau syndrome (OMIM:618205, 2/35)
- CHD4: Sifrim-Hitz-Weiss syndrome (OMIM:617159)
- CHMP1A: pontocerebellar hypoplasia type 8 (OMIM:614961, 2/6)
- CHRDL1: isolated congenital megalocornea (OMIM:309300)
- CHST14: Musculocontractural Ehlers-Danlos syndrome (ORPHA:2953, frequent); Ehlers-Danlos syndrome, musculocontractural type 1 (OMIM:601776, 4/6)
- CLDN11: leukodystrophy, hypomyelinating, 22 (OMIM:619328, 3/3)
- CLDN16: renal hypomagnesemia 3 (OMIM:248250, 2/17)
- CLDN19 (claudin 19): renal hypomagnesemia 5 with ocular involvement (OMIM:248190)
- COL4A1: brain small vessel disease 1 with or without ocular anomalies (OMIM:175780, very rare)
- COL4A5: X-linked Alport syndrome (ORPHA:88917, occasional)
- COL8A2: Posterior polymorphous corneal dystrophy (ORPHA:98973, occasional)
- COL9A1: Stickler syndrome, type 4 (OMIM:614134, 4/4)
- COL9A3: Stickler syndrome, type 6 (OMIM:620022, 3/3)
- CRELD1: Jeffries-Lakhani neurodevelopmental syndrome (OMIM:620771, 1/18)
- CRNKL1: progressive microcephaly with simplified gyral pattern and cerebellar hypoplasia (OMIM:621436, 1/1)
- DBR1: Trichothiodystrophy (ORPHA:33364, occasional)
- DNAJC21: bone marrow failure syndrome 3 (OMIM:617052)
- DPAGT1: DPAGT1-CDG (ORPHA:86309, occasional)
- DPYD: Dihydropyrimidine dehydrogenase deficiency (ORPHA:1675, occasional); 1p21.3 microdeletion syndrome (ORPHA:293948, very frequent)
- DSE: Musculocontractural Ehlers-Danlos syndrome (ORPHA:2953, frequent)
- DYRK1A (dual specificity tyrosine phosphorylation regulated kinase 1A): Intellectual disability syndrome due to a DYRK1A point mutation (ORPHA:464311, occasional); DYRK1A-related intellectual disability syndrome due to 21q22.13q22.2 microdeletion (ORPHA:268261, very rare)
- EBF3: hypotonia, ataxia, and delayed development syndrome (OMIM:617330, 1/3); Distal deletion 10q syndrome (ORPHA:96148, occasional)
- EDEM3: congenital disorder of glycosylation, type 2v (OMIM:619493, 2/12)
- EFEMP1: cutis laxa, autosomal recessive, type 1d (OMIM:620780, 2/2)
- EMC1: Global developmental delay-visual anomalies-progressive cerebellar atrophy-truncal hypotonia syndrome (ORPHA:480898, occasional); cerebellar atrophy, visual impairment, and psychomotor retardation; (OMIM:616875)
- ERCC2: Trichothiodystrophy (ORPHA:33364, occasional)
- ERCC3 (ERCC excision repair 3, TFIIH core complex helicase subunit): Trichothiodystrophy (ORPHA:33364, occasional)
- ERCC4: Fanconi anemia (ORPHA:84, occasional); xeroderma pigmentosum group F (OMIM:278760, occasional)
- ERI1: Hoxha-Aliu syndrome (OMIM:620662, 1/1)
- EXOSC5 (exosome component 5): cerebellar ataxia, brain abnormalities, and cardiac conduction defects (OMIM:619576, 2/2)
- FAAP100: Fanconi anemia (ORPHA:84, occasional)
- FANCA: Fanconi anemia (ORPHA:84, occasional)
- FANCB: Fanconi anemia (ORPHA:84, occasional)
- FANCC: Fanconi anemia (ORPHA:84, occasional)
- FANCD2: Fanconi anemia (ORPHA:84, occasional)
- FANCE: Fanconi anemia (ORPHA:84, occasional)
- FANCF (FA complementation group F): Fanconi anemia (ORPHA:84, occasional)
- FANCG: Fanconi anemia (ORPHA:84, occasional)
- FANCI: Fanconi anemia (ORPHA:84, occasional); Fanconi anemia complementation group I (OMIM:609053, 2/2)
- FANCL: Fanconi anemia (ORPHA:84, occasional)
- FANCM: Fanconi anemia (ORPHA:84, occasional)
- FBN1: Weill-Marchesani syndrome 2, dominant (OMIM:608328, 1/1); Marfan syndrome (OMIM:154700, 3/53); Geleophysic dysplasia (ORPHA:2623, occasional)
- FBXW7: developmental delay, hypotonia, and impaired language (OMIM:620012, 1/35)
- FEM1B: neurodevelopmental disorder with behavioral, ear, and skeletal abnormalities (OMIM:621263, 1/5)
- FIBP: Tall stature-intellectual disability-renal anomalies syndrome (ORPHA:500095, occasional)
- FLNA: Frontometaphyseal dysplasia (ORPHA:1826, occasional)
- GALNT2: congenital disorder of glycosylation, type iit (OMIM:618885, 1/7)
- GATAD2B: Severe intellectual disability-poor language-strabismus-grimacing face-long fingers syndrome (ORPHA:363686, occasional)
- GLRB: hyperekplexia 2 (OMIM:614619)
- GPR143: X-linked recessive ocular albinism (ORPHA:54, very frequent); nystagmus 6, congenital, X-linked (OMIM:300814, 5/6)
- GRHL2: Posterior polymorphous corneal dystrophy (ORPHA:98973, occasional)
- GRIA1: intellectual developmental disorder, autosomal dominant 67 (OMIM:619927, 1/4)
- GTF2E2: Trichothiodystrophy (ORPHA:33364, occasional)
- GTF2H5: Trichothiodystrophy (ORPHA:33364, occasional)
- H1-4: Rahman syndrome (OMIM:617537, 1/5)
- HDAC4: neurodevelopmental disorder with central hypotonia and dysmorphic facies (OMIM:619797, 2/4)
- HK1 (hexokinase 1): neurodevelopmental disorder with visual defects and brain anomalies (OMIM:618547, 1/7)
- HRAS: Costello syndrome (ORPHA:3071, frequent)
- IFT172: Bardet-Biedl syndrome (ORPHA:110, occasional); Bardet-Biedl syndrome 20 (OMIM:619471, 1/1)
- IFT27: Bardet-Biedl syndrome (ORPHA:110, occasional)
- IFT74: Bardet-Biedl syndrome (ORPHA:110, occasional)
- INTS1: neurodevelopmental disorder with cataracts, poor growth, and dysmorphic facies (OMIM:618571, 2/5)
- INTS11: neurodevelopmental disorder with motor and language delay, ocular defects, and brain abnormalities (OMIM:620428, 1/1)
- JKAMP: neurodevelopmental disorder with seizures and impaired intellectual and language development (OMIM:621533, 1/1)
- KAT6A: autosomal dominant intellectual disability-craniofacial anomalies-cardiac defects syndrome (OMIM:616268, 2/5)
- KCNV2: cone dystrophy with supernormal rod response (OMIM:610356)
- KDM2B: neurodevelopmental disorder with congenital cardiac defects and variable renal and ocular abnormalities (OMIM:621474, 2/2)
- KDM5B: intellectual developmental disorder, autosomal recessive 65 (OMIM:618109, 1/3)
- KDM6B: neurodevelopmental disorder with coarse facies and mild distal skeletal abnormalities (OMIM:618505, 3/3)
- KIDINS220: spastic paraplegia, intellectual disability, nystagmus, and obesity (OMIM:617296, 2/3)
- KIF11: microcephaly with or without chorioretinopathy, lymphedema, or impaired intellectual development (OMIM:152950, 3/27)
- KMT2B: dystonia 28, childhood-onset (OMIM:617284, 3/6); intellectual developmental disorder, autosomal dominant 68 (OMIM:619934, 1/9)
- KRAS: oculoectodermal syndrome (OMIM:600268, occasional)
- LIG4: DNA ligase IV deficiency (OMIM:606593, 1/1)
- LMBRD2: developmental delay with variable neurologic and brain abnormalities (OMIM:619694, 1/10)
- LMX1B: 9q33.3q34.11 microdeletion syndrome (ORPHA:495818, frequent)
- LRRC8C: telangiectasia, impaired intellectual development, microcephaly, metaphyseal dysplasia, eye abnormalities, and short stature (OMIM:621056, 1/2)
- LTBP3 (latent transforming growth factor beta binding protein 3): Geleophysic dysplasia (ORPHA:2623, occasional)
- LZTFL1: Bardet-Biedl syndrome (ORPHA:110, occasional)
- MAD2L2: Fanconi anemia (ORPHA:84, occasional)
- MAG (myelin associated glycoprotein): hereditary spastic paraplegia 75 (OMIM:616680, 3/3); Autosomal recessive spastic paraplegia type 75 (ORPHA:459056, frequent)
- MAN2B1: Alpha-mannosidosis, infantile form (ORPHA:309282, occasional)
- MAP3K7: Frontometaphyseal dysplasia (ORPHA:1826, occasional)
- MARK2: autosomal dominant intellectual developmental disorder 76 (OMIM:621285, 1/28)
- MBD5: intellectual developmental disorder, autosomal dominant 1 (OMIM:156200, 1/2)
- MBTPS2: Ichthyosis follicularis-alopecia-photophobia syndrome (ORPHA:2273, occasional)
- MED16: Guillouet-Gordon syndrome (OMIM:621220, 3/7)
- MIR184: EDICT syndrome (OMIM:614303, 18/18)
- MKKS: Bardet-Biedl syndrome (ORPHA:110, occasional)
- MKS1: Bardet-Biedl syndrome (ORPHA:110, occasional)
- MPLKIP: Trichothiodystrophy (ORPHA:33364, occasional)
- MYO1H: central hypoventilation syndrome, congenital, 2, and autonomic dysfunction (OMIM:619482, 1/3)
- MYT1L: MYT1L-related developmental delay-intellectual disability-obesity syndrome (ORPHA:647799, occasional)
- NEUROD2: developmental and epileptic encephalopathy, 72 (OMIM:618374, 1/2)
- NFIX: Malan overgrowth syndrome (OMIM:614753, 1/3)
- NIPBL: Cornelia de Lange syndrome 1 (OMIM:122470)
- NOG: multiple synostoses syndrome 1 (OMIM:186500, 1/5)
- NOTCH3: autosomal recessive cerebral arteriopathy with subcortical infarcts and leukoencephalopathy 1 (OMIM:621295, 1/11)
- NPHP1: Bardet-Biedl syndrome (ORPHA:110, occasional)
- NR6A1: oculovertebral syndrome (OMIM:621277, 1/1)
- NRAS: Noonan syndrome 6 (OMIM:613224, 1/12)
- NSD1: Sotos syndrome (ORPHA:821, frequent)
- OTUD5: multiple congenital anomalies-neurodevelopmental syndrome, X-linked (OMIM:301056, 1/10)
- OVOL2: Posterior polymorphous corneal dystrophy (ORPHA:98973, occasional)
- PACS2: developmental and epileptic encephalopathy, 66 (OMIM:618067, 4/14)
- PALB2: Fanconi anemia (ORPHA:84, occasional)
- PAX2: Renal hypoplasia, bilateral (ORPHA:97362, occasional)
- PBX1: Renal hypoplasia, bilateral (ORPHA:97362, occasional)
- PDZD8: intellectual developmental disorder with autism and dysmorphic facies (OMIM:620021, 1/4)
- PIEZO2: arthrogryposis- oculomotor limitation-electroretinal anomalies syndrome (OMIM:108145)
- PIGQ: developmental and epileptic encephalopathy, 77 (OMIM:618548, 1/1)
- PIGT: Intellectual disability-seizures-hypophosphatasia-ophthalmic-skeletal anomalies syndrome (ORPHA:369837, occasional)
- PIK3R1: SHORT syndrome (OMIM:269880, 5/11)
- POGZ: White-Sutton syndrome (ORPHA:468678, occasional); intellectual disability-microcephaly-strabismus-behavioral abnormalities syndrome (OMIM:616364, 15/45)
- POLR3GL: short stature, oligodontia, dysmorphic facies, and motor delay (OMIM:619234, 1/3)
- PPFIA3: PPFIA3-related neurodevelopmental disorder (OMIM:621122, 1/7)
- PPP1R12A: genitourinary and/or brain malformation syndrome (OMIM:618820, 1/12)
- PPP2R5D (protein phosphatase 2 regulatory subunit B'delta): Houge-Janssens syndrome type 1 (ORPHA:457279, very rare)
- PRDM5: Brittle cornea syndrome (ORPHA:90354, frequent)
- PRKAR1B (protein kinase cAMP-dependent type I regulatory subunit beta): Marbach-Schaaf neurodevelopmental syndrome (OMIM:619680, 1/6)
- PRMT7: short stature-brachydactyly-obesity-global developmental delay syndrome (OMIM:617157, 2/6)
- PTBP1: STAD syndrome (OMIM:621495, 4/25)
- RAD51: Fanconi anemia (ORPHA:84, occasional)
- RAD51C: Fanconi anemia (ORPHA:84, occasional)
- RAP1B: thrombocytopenia 11 with multiple congenital anomalies and dysmorphic facies (OMIM:620654, 1/5)
- RECQL4: Baller-Gerold syndrome (OMIM:218600, 1/6)
- RERE: neurodevelopmental disorder with or without anomalies of the brain, eye, or heart (OMIM:616975, 1/1); RERE-related neurodevelopmental syndrome (ORPHA:494344, occasional)
- RFWD3: Fanconi anemia (ORPHA:84, occasional)
- RHOA: ectodermal dysplasia with facial dysmorphism and acral, ocular, and brain anomalies (OMIM:618727, 1/7)
- RNF113A: Trichothiodystrophy (ORPHA:33364, occasional)
- RNF2: Luo-Schoch-Yamamoto syndrome (OMIM:619460, 1/2)
- RNU4-2: neurodevelopmental disorder with hypotonia, brain anomalies, distinctive facies, and absent language (OMIM:620851, 5/11)
- RNU4ATAC: Lowry-Wood syndrome (ORPHA:1824, occasional)
- RNU5B-1: neurodevelopmental disorder with seizures and joint laxity (OMIM:621302, 3/7)
- SCAPER (S-phase cyclin A associated protein in the ER): Bardet-Biedl syndrome (ORPHA:110, occasional)
- SCLT1: Bardet-Biedl syndrome (ORPHA:110, occasional)
- SCUBE3: short stature, facial dysmorphism, and skeletal anomalies with or without cardiac anomalies 2 (OMIM:619184, 1/15)
- SDCCAG8: Bardet-Biedl syndrome (ORPHA:110, occasional)
- SETBP1: intellectual developmental disorder, autosomal dominant 29 (OMIM:616078, 3/29)
- SETD5: intellectual disability-facial dysmorphism syndrome due to SETD5 haploinsufficiency (OMIM:615761, 1/2)
- SGSM3: autosomal recessive intellectual developmental disorder 84 (OMIM:620401, 1/13)
- SHOC2: Noonan syndrome-like disorder with loose anagen hair 1 (OMIM:607721, 3/25)
- SLC25A24: Gorlin-Chaudhry-Moss syndrome (ORPHA:2095, frequent)
- SLC2A10: arterial tortuosity syndrome (OMIM:208050, 5/15)
- SLC38A8: foveal hypoplasia - optic nerve decussation defect - anterior segment dysgenesis syndrome (OMIM:609218, 9/9)
- SLC39A8: SLC39A8-CDG (ORPHA:468699, occasional); SLC39A8-CDG (OMIM:616721)
- SLX4 (SLX4 structure-specific endonuclease subunit): Fanconi anemia (ORPHA:84, occasional)
- SMARCAL1 (SNF2 related chromatin remodeling annealing helicase 1): Schimke immuno-osseous dysplasia (OMIM:242900)
- SMG8: Alzahrani-Kuwahara syndrome (OMIM:619268, 1/9)
- STXBP1: 9q33.3q34.11 microdeletion syndrome (ORPHA:495818, frequent)
- TARS1: Trichothiodystrophy (ORPHA:33364, occasional)
- TBC1D7: macrocephaly/megalencephaly syndrome, autosomal recessive (OMIM:248000, occasional)
- TBCE: Sanjad-Sakati syndrome (ORPHA:2323, occasional)
- TCEAL1: neurodevelopmental disorder with gait disturbance, dysmorphic facies, and behavioral abnormalities, X-linked (OMIM:301094, 6/7)
- TCF4: Pitt-Hopkins syndrome (OMIM:610954); Pitt-Hopkins syndrome (ORPHA:2896, very frequent)
- TEAD1: helicoid peripapillary chorioretinal degeneration (OMIM:108985)
- TGFBI: Lattice corneal dystrophy type I (ORPHA:98964, frequent); Thiel-Behnke corneal dystrophy (ORPHA:98960, occasional)
- TNPO2: intellectual developmental disorder with hypotonia, impaired speech, and dysmorphic facies (OMIM:619556, 4/15)
- TRA2B (transformer 2 beta homolog): Ramond-Elliott neurodevelopmental syndrome (OMIM:621421, 2/10)
- TRIM32: Bardet-Biedl syndrome (ORPHA:110, occasional)
- TRIM37: mulibrey nanism (OMIM:253250)
- TTC8: Bardet-Biedl syndrome (ORPHA:110, occasional)
- TUB: retinal dystrophy and obesity (OMIM:616188, 1/1)
- TYR: oculocutaneous albinism type 1A (OMIM:203100)
- UBAP2L: neurodevelopmental disorder with impaired language, behavioral abnormalities, and dysmorphic facies (OMIM:620494, 2/2)
- UBE2T: Fanconi anemia (ORPHA:84, occasional)
- UBE3B: oculocerebrofacial syndrome, Kaufman type (OMIM:244450)
- USP9X: X-linked female restricted facial dysmorphism-short stature-choanal atresia-intellectual disability (ORPHA:480880, occasional); intellectual developmental disorder, X-linked 99, syndromic, female-restricted (OMIM:300968)
- VSX1: keratoconus 1 (OMIM:148300); Posterior polymorphous corneal dystrophy (ORPHA:98973, occasional)
- WAC: Facial dysmorphism-developmental delay-behavioral abnormalities syndrome due to 10p11.21p12.31 microdeletion (ORPHA:284169, frequent); DeSanto-Shinawi syndrome due to WAC point mutation (OMIM:616708)
- WDPCP: Bardet-Biedl syndrome (ORPHA:110, occasional)
- XRCC2: Fanconi anemia (ORPHA:84, occasional)
- YY1: Gabriele-de Vries syndrome (ORPHA:506358, occasional)
- ZBTB7A: macrocephaly, neurodevelopmental delay, lymphoid hyperplasia, and persistent fetal hemoglobin (OMIM:619769, 3/12)
- ZEB1: Posterior polymorphous corneal dystrophy (ORPHA:98973, occasional)
- ZEB2: Mowat-Wilson syndrome due to a ZEB2 point mutation (ORPHA:261552, occasional); Mowat-Wilson syndrome due to monosomy 2q22 (ORPHA:261537, occasional)
- ZFX: intellectual developmental disorder, X-linked, syndromic 37 (OMIM:301118, 4/18)
- ZMIZ1: neurodevelopmental disorder with dysmorphic facies and distal skeletal anomalies (OMIM:618659)
- ZNF469: Brittle cornea syndrome (ORPHA:90354, frequent)

Genes in whose patients this phenotype was looked for and not seen (1):
- EMILIN1 (elastin microfibril interfacer 1): arterial tortuosity-bone fragility syndrome (OMIM:620908, 0/3)

Further genes annotated to more specific terms (16):
RNU6ATAC AGBL5 SLC4A11 PITX2 FDXR COL17A1 CHST6 COL1A2 CNGA3 GNPTAB PAN2 HGD VARS1 ROBO3 ARPC4 TFE3
